Organism: Xenopus laevis
Source: Gene Ontology annotations
Aspect: cellular component
Evidence codes: IEA electronic annotation

Genes annotated directly (2):
- samm50.S (SAMM50 sorting and assembly machinery component S homeolog): located in, IEA
- samm50.L (SAMM50 sorting and assembly machinery component L homeolog): located in, IEA

Further genes annotated to more specific terms (131):
maoa.L, snn.L, tigar.S, pi4kb.L, tomm6.S, mfn1.S, syne3.S, synj2bp.S, qtrt2.L, mtch2.L, mgst3.L, rhot1.L, atad1.L, cisd2.L, hadhb.L, miga2.S, slc25a46.S, cpt1al.L, cnr1.L, mff.S, sh3glb1.S, mapkap1.L, itprip.S, syne2.2.S, tomm7.L,
synj2bp.L, bid.S, mtch2.S, fis1.L, vdac1.S, marchf5.S, mief2.L, rmdn3.L, syne3.L, miga2.L, armc1.L, mtx1.S, myo19.S, slc25a46.L, tomm20.S, vdac3.L, miga1.L, mfn2.L, vdac1.L, hadhb.S, mtfr1l.S, pgam5.L, gpam.S, cpt1b.L, gltpd2.L,
mgst1.L, mfn1.L, tomm22.L, cyb5r3.L, tafazzin.L, tomm40.L, syne1.L, mfn2.S, bcl2.S, mff.L, mtx2.S, mief1.S, bid.L, armc1.S, syne2.L, tomm70.S, gdap1.L, marchf5.L, nme3.S, vdac2.S, nav3.L, bax.L, pgrmc1.L, rhot2.S, mul1.L,
mgst3.S, mtor.L, hkdc1.S, mtfr1l.L, gltpd2.S, slc44a2.L, cptp.L, myoc.L, abcb6.L, slc44a2.S, tomm40.S, cyb5r3.S, rtn4ip1.L, nav3.S, cnr1.S, itprip.L, sigmar1.L, mief2.S, star.L, hkdc1.L, mtx2.L, mtarc1.S, bcl2.L, spata18a.S, cisd1.S,
dnm1l.S, spata18b.S, qtrt1.S, atad1.S, tomm40l.S, nme3.L, fundc1.S, cisd2.S, myoc.S, mtx3.L, rps6kb1.L, dnm1l.L, gk.L, bcl2l1.S, sh3glb1.L, cisd1.L, pgam5.S, snn.S, dnajc11.L, spata18a.L, pld6.S, rps6kb1.S, gk.S, XB5796436.L, mapkap1.S,
tmem53.L, bax.S, slc44a1.L, tmem53.S, gpam.L, armc10.L

GO term: outer membrane
The external membrane of Gram-negative bacteria or certain organelles such as mitochondria and chloroplasts; freely permeable to most ions and metabolites.
Identifier: GO:0019867
Parent terms: is a membrane
Child terms with annotated genes: organelle outer membrane (133)
